Organism: Homo sapiens
Source: miEAA, NPInter mature

microRNAs (9):
hsa-miR-137-3p, hsa-miR-185-3p, hsa-miR-22-3p, hsa-miR-28-3p, hsa-miR-3139, hsa-miR-3184-3p, hsa-miR-4306, hsa-miR-4644, hsa-miR-708-3p

microRNA set: ARHGAP44
